# regulation of thalamus size

Organism: Canis lupus familiaris
Source: Gene Ontology annotations
Aspect: biological process
Evidence codes: IEA electronic annotation

Any process that modulates the size of the thalamus. The thalamus is a part of the diencephalon that is composed of the dorsal thalamus and the ventral thalamus.

Genes annotated directly (1):
- SLC6A4 (solute carrier family 6 member 4): involved in, IEA

Identifier: GO:0090067
Parent terms: is a regulation of anatomical structure size
